# CTCF MCF7 HG19 (part 1 of 2)

Organism: Homo sapiens
Source: ChEA3, ENCODE ChIP-seq library
Content: genes bound by the factor in one ENCODE ChIP-seq experiment

Putative targets (5024):
A2ML1, AAAS, AADAT, AAGAB, AAMP, AANAT, AARS2, ABCA15P, ABCA17P, ABCA2, ABCA3, ABCA7, ABCB10, ABCB7, ABCB8, ABCB9, ABCC10, ABCC3, ABCC5, ABCD2, ABCD4, ABCE1, ABHD1, ABHD10, ABHD12,
ABHD14A, ABHD14A-ACY1, ABHD14B, ABHD15, ABHD3, ABHD6, ABHD8, ABI1, ABLIM2, ABLIM3, ABR, ABT1, ABTB2, ABTB3, ACAD10, ACADL, ACAT1, ACBD4, ACBD5, ACBD6, ACBD7, ACCS, ACER2, ACHE, ACKR3,
ACO1, ACOT13, ACOT7, ACOX3, ACP2, ACP3, ACSL1, ACSL6, ACSM1, ACSS2, ACTA2, ACTB, ACTL10, ACTL8, ACTR1A, ACTR1B, ACTR3B, ACTR3C, ACTR5, ACTR6, ACVR1C, ACVR2B, ACY1, ACYP2, ADAM12,
ADAM15, ADAM17, ADAM22, ADAM32, ADAMTS1, ADAMTS17, ADAMTS19, ADAMTS7, ADAMTSL2, ADAMTSL3, ADAMTSL5, ADAP1, ADAT2, ADCK5, ADCY4, ADCY5, ADGRB2, ADGRF3, ADGRG3, ADGRG6, ADGRL2, ADHFE1, ADK, ADNP, ADORA1,
ADORA2B, ADPGK, ADPRS, ADRA1B, ADRA1D, ADRA2A, ADRA2B, ADRB2, ADRM1, ADSS1, ADSS2, AFF1, AFG1L, AFMID, AFTPH, AGAP2, AGAP2-AS1, AGBL3, AGFG1, AGGF1, AGO1, AGO2, AGT, AHCY, AHCYL1,
AHI1, AHI1-DT, AHR, AHSA1, AIG1, AIPL1, AJAP1, AJUBA, AK2, AK3, AK5, AKAP1, AKAP17A, AKAP5, AKAP7, AKAP8L, AKR1A1, AKR1C2, AKR1E2, ALAD, ALCAM, ALDH18A1, ALDH1A2, ALDH1A3, ALDH3A2,
ALDH5A1, ALDH6A1, ALDH7A1, ALG1, ALG10, ALG10B, ALG13, ALG3, ALG5, ALG6, ALKBH1, ALKBH2, ALKBH4, ALKBH5, ALOXE3, ALPL, ALX4, AMD1, AMDHD1, AMFR, AMIGO2, AMIGO3, AMPH, AMZ1, AMZ2,
AMZ2P1, ANAPC2, ANAPC4, ANGEL2, ANK3, ANKAR, ANKFY1, ANKHD1, ANKHD1-EIF4EBP3, ANKIB1, ANKLE1, ANKMY1, ANKRD10, ANKRD13D, ANKRD17, ANKRD18A, ANKRD18DP, ANKRD19P, ANKRD2, ANKRD20A11P, ANKRD20A5P, ANKRD26, ANKRD31, ANKRD36, ANKRD36B,
ANKRD39, ANKRD44, ANKRD46, ANKRD52, ANKRD53, ANKRD6, ANKRD63, ANKS1B, ANKS6, ANO5, ANO6, ANP32A-IT1, ANP32B, ANTKMT, ANTXR1, ANTXRL, ANXA2, ANXA2P2, ANXA7, AOC2, AP1AR, AP1S3, AP2A2, AP3M2, AP4B1,
AP4E1, AP5M1, APBA1, APBA3, APBB1, APBB2, APCDD1, API5, APLN, APOA5, APOB, APOBEC1, APOBEC3B, APOD, APOL1, APOL4, APOO, APP, AQP11, AQP3, AQP6, AQP7, AQR, ARAP2, ARB2A,
ARCN1, AREG, ARF4, ARF5, ARF6, ARFGAP2, ARFGEF2, ARFGEF3, ARG2, ARHGAP10, ARHGAP17, ARHGAP21, ARHGAP22, ARHGAP27, ARHGDIA, ARHGEF16, ARHGEF17, ARHGEF18, ARHGEF2, ARHGEF26, ARHGEF26-AS1, ARHGEF37, ARID2, ARID5A, ARIH1,
ARL1, ARL15, ARL2, ARL2-SNX15, ARL2BP, ARL3, ARL4A, ARL4C, ARL5C, ARL6IP1, ARL8B, ARMC1, ARMC10, ARMC12, ARMC3, ARMC5, ARMC7, ARMCX5-GPRASP2, ARMCX6, ARPC1A, ARPC3, ARPP19, ARRB1, ARRB2, ARSA,
ARSG, ARSK, ART1, ARTN, ARV1, ASAH2B, ASAP2, ASAP3, ASB6, ASB8, ASCC3, ASCL2, ASF1A, ASF1B, ASL, ASNS, ASNSD1, ASTL, ATAD1, ATAD2B, ATF1, ATF7IP, ATF7IP2, ATG10, ATG13,
ATG16L1, ATG16L2, ATG2B, ATG7, ATL1, ATL3, ATM, ATMIN, ATN1, ATOSA, ATOSB, ATOX1, ATP10D, ATP12A, ATP13A1, ATP1A1, ATP1B1, ATP1B3, ATP2B4, ATP5F1B, ATP5F1D, ATP5MC1, ATP5MC2, ATP5ME, ATP5MK,
ATP6V0A4, ATP6V0B, ATP6V0CP3, ATP6V0D1, ATP6V0E2, ATP6V1D, ATP6V1G1, ATP6V1G2, ATP7A, ATP8A1, ATP8B2, ATPAF2, ATXN3, ATXN7L1, ATXN7L3B, AURKAIP1, AVL9, AVPR1A, AXIN1, AZGP1P1, AZI2, B3GALNT1, B3GALNT2, B3GALT4, B3GAT2,
B3GAT3, B3GLCT, B3GNT7, B4GALNT1, B4GALT2, B4GALT4, B4GALT6, BACE1, BACE2, BACH2, BAG1, BAHD1, BAIAP2L1, BAK1, BAMBI, BAP1, BARX2, BASP1, BASP1-AS1, BATF2, BATF3, BAX, BAZ1B, BAZ2A, BBS10,
BBS12, BBS5, BBS9, BCAM, BCAR3, BCAS4, BCAT2, BCL11B, BCL2, BCL2L1, BCL2L13, BCL2L14, BCL6B, BCL7C, BCO2, BCOR, BCR, BCRP2, BCS1L, BDH2, BDP1, BECN1, BEND3, BEND6, BET1,
BEX2, BEX3, BGN, BHLHE40, BICD2, BICDL3P, BICRA, BIRC2, BIRC3, BIRC7, BIVM, BLM, BLTP2, BLTP3A, BLVRB, BMF, BMP1, BMPER, BMPR1B, BMPR2, BNIP1, BNIP3L, BOD1, BOD1L1, BOLA1,
BOLA3, BOLA3-DT, BOLL, BORCS5, BPGM, BPI, BPIFB1, BPIFB4, BPTF, BRAP, BRAT1, BRCA2, BRD7, BRF1, BRF2, BRI3BP, BRIX1, BRPF1, BRPF3, BRS3, BRWD3, BTBD1, BTBD17, BTBD18, BTBD6,
BTC, BTD, BTN2A3P, BUB1B, BUD13, BYSL, BZW1, C1GALT1, C1QBP, C1QC, C1QL3, C1QL4, C1R, C1RL, C1RL-AS1, C1S, C2CD3, C2CD4A, C2CD5, C5AR1, C8G, CA1, CA11, CA13, CA2,
CA5B, CAB39, CAB39L, CABP1, CACNB2, CACNB3, CACNG7, CACYBP, CAD, CADM1, CADPS, CADPS2, CAGE1, CALB1, CALB2, CALCB, CALCOCO2, CALCRL, CALHM5, CALM1, CALM2, CALR3, CAMK2D, CAMK4, CAMLG,
CAMSAP2, CAMTA2, CAPN1, CAPN13, CAPZA2, CARM1, CARMIL1, CARS2, CASD1, CASK, CASKIN1, CASKIN2, CASP10, CASP2, CASP3, CASP6, CASP7, CASP8, CASR, CASTOR1, CASTOR3P, CATSPER4, CATSPERD, CATSPERG, CAV1,
CBL, CBLL1, CBLN2, CBR4, CBX4, CBX8, CC2D1B, CCBE1, CCDC122, CCDC124, CCDC127, CCDC13, CCDC138, CCDC142, CCDC144A, CCDC144BP, CCDC144CP, CCDC144NL, CCDC149, CCDC150, CCDC163, CCDC180, CCDC42, CCDC59, CCDC6,
CCDC63, CCDC66, CCDC69, CCDC7, CCDC71L, CCDC74A, CCDC77, CCDC83, CCDC85A, CCDC87, CCDC88A, CCDC88C, CCDC90B, CCDC97, CCN1, CCN2, CCN3, CCNA2, CCNB1, CCND1, CCNF, CCNJ, CCNL2, CCNT1, CCNYL1,
CCPG1, CCR1, CCR10, CCR5, CCS, CCSER1, CCT2, CCT4, CCT6A3P, CCZ1, CCZ1B, CD164, CD1B, CD209, CD22, CD274, CD300LG, CD55, CD58, CD6, CD80, CD82, CD8A, CDADC1, CDAN1,
CDC123, CDC20, CDC20B, CDC25B, CDC26, CDC27, CDC34, CDC37, CDC37L1, CDC42BPG, CDC42EP2, CDC42SE1, CDC50B, CDC50CP, CDC73, CDCA7, CDCA8, CDH1, CDH18, CDH24, CDIPT, CDK14, CDK17, CDK20, CDK3,
CDK5RAP1, CDK5RAP3, CDK8, CDK9, CDKL4, CDKN2A, CDKN2B, CDKN2B-AS1, CDKN3, CDON, CDR2L, CDS2, CDYL2, CEACAM1, CEACAM5, CEACAM7, CEACAM8, CEBPA, CEBPB, CEBPD, CEBPE, CELF1, CELF5, CEMIP, CEMIP2,
CENPA, CENPB, CENPBD1P, CENPL, CENPO, CENPS, CENPS-CORT, CENPV, CEP104, CEP120, CEP135, CEP162, CEP350, CEP43, CEP57L1, CEP70, CEP85, CEP95, CERCAM, CERKL, CERS1, CES3, CETN4P, CFAP251, CFAP52,
CFAP58, CFAP73, CFL1P1, CFLAR-AS1, CFP, CFTR, CGB1, CGB2, CGGBP1, CGNL1, CGREF1, CGRRF1, CHAC1, CHAC2, CHCHD1, CHCHD10, CHCHD5, CHD1L, CHD2, CHD9, CHDH, CHEK2, CHGB, CHMP2B, CHMP4C,
CHMP5, CHMP6, CHN1, CHP1, CHRNE, CHST11, CHST13, CHST7, CHST8, CHSY1, CHSY3, CIAO3, CIB1, CIB2, CIB3, CIBAR1-DT, CILK1, CIPC, CIRSR, CISD3, CITED4, CIZ1, CLASP2, CLCF1, CLCN3,
CLDN1, CLDN18, CLDN2, CLDN9, CLEC11A, CLEC12B, CLGN, CLINT1, CLIP1, CLK2, CLK4, CLMN, CLOCK, CLPB, CLSTN2, CLTA, CLTB, CLTC, CLU, CLUHP3, CLUL1, CLYBL, CMPK1, CMPK2, CMTM4,
CMTR1, CMTR2, CNEP1R1, CNIH1, CNKSR1, CNNM1, CNNM2, CNNM3, CNNM4, CNOT2, CNOT7, CNPY1, CNPY2, CNR1, CNTN5, CNTNAP1, COA5, COBL, COBLL1, COCH, COG1, COG2, COG3, COG6, COG8,
COIL, COL12A1, COL13A1, COL14A1, COL1A1, COL1A2, COL21A1, COL22A1, COL23A1, COL26A1, COL27A1, COL6A2, COL6A4P1, COL8A2, COMMD2, COMMD7, COMMD8, COMMD9, COMT, COMTD1, COPS4, COPS7B, COPS8, COPS9, COPZ1,
COPZ2, COQ10A, COQ10B, COQ2, COQ6, COQ7, CORIN, CORO1C, CORO2A, COTL1, COX11, COX15, COX18, COX19, COX6A1, COX6C, COX7B, COX8C, COXFA4L2, CPAP, CPE, CPEB3, CPNE2, CPNE3, CPNE4,
CPNE8, CPS1-IT1, CPSF1, CPSF2, CPSF6, CR2, CRABP2, CRACR2A, CRB2, CRBN, CRCP, CREB1, CREB3, CREB3L2, CREB3L4, CREB5, CREBBP, CREBL2, CREBZF, CREG2, CRELD1, CREM, CRIPT, CRKL, CRLF3,
CRTC3, CRYBA1, CRYBB2P1, CRYZ, CSDE1, CSF3, CSGALNACT2, CSHL1, CSK, CSMD3, CSNK1A1, CSNK1G1, CSNK1G2, CSPP1, CSRP2, CST9, CSTF2, CSTF3, CT45A1, CT45A5, CT45A6, CT62, CTCF, CTCFL, CTHRC1,
CTNNA2, CTNNB1, CTNND2, CTPS1, CTR9, CTSA, CTSC, CTSO, CTU2, CTXN1, CUEDC2, CUL3, CUL4A, CUL5, CUX1, CXCR1, CYB561, CYB561D1, CYB5A, CYB5D2, CYB5R4, CYC1, CYCSP52, CYP1B1, CYP20A1,
CYP2R1, CYP46A1, CYP4F24P, CYP4V2, CYP51A1, CYRIB, D2HGDH, DAAM2, DAB2, DACT1, DACT3, DAD1, DAGLA, DALRD3, DAPK2, DAPK3, DAPL1, DARS2, DAZAP1, DAZAP2, DBIL5P, DBNDD1, DCAF10, DCAF5, DCAF7,
DCBLD2, DCC, DCLK1, DCLRE1B, DCP1A, DCP1B, DCTN1, DCTN4, DCTPP1, DCXR, DDA1, DDAH2, DDI2, DDOST, DDX11L10, DDX11L2, DDX18, DDX19B, DDX20, DDX21, DDX23, DDX24, DDX46, DDX47, DDX5,
DDX50, DDX51, DDX52, DDX6, DEAF1, DECR1, DECR2, DEF6, DEF8, DEFB1, DEFB121, DEFB123, DEFB132, DEK, DENND1B, DENND2C, DENND3, DENND4B, DENND5A, DENND6B, DENR, DEPDC1B, DEPTOR, DERL2, DESI2,
DET1, DFFB, DGAT1, DGAT2, DGCR6, DGKA, DGKD, DHDDS, DHDH, DHFR, DHODH, DHRS11, DHRS13, DHRS4, DHRS4L1, DHRS7, DHTKD1, DHX34, DHX40, DHX8, DIAPH1, DIAPH2, DICER1, DIMT1, DIP2B,
DIPK1A, DIRAS2, DIRC3, DISP1, DISP3, DKK1, DKK2, DLD, DLEC1, DLGAP1-AS1, DLK2, DLL3, DLL4, DLX2, DLX3, DMAC2, DMAC2L, DMAP1, DMRT2, DMTF1, DMTN, DNAAF1, DNAAF2, DNAH12, DNAH14,
DNAH6, DNAH7, DNAJA2, DNAJB14, DNAJB2, DNAJB9, DNAJC11, DNAJC19, DNAJC21, DNAJC22, DNAJC25, DNAJC25-GNG10, DNAJC5, DNASE1, DNASE1L2, DNER, DNLZ, DNM1, DNM1L, DNM2, DNMBP, DNMT3A, DNMT3B, DNTTIP1, DOC2B,
DOC2GP, DOCK3, DOCK4, DOCK6, DOCK8, DOP1A, DPEP3, DPH1, DPH6, DPH7, DPP3, DPP8, DPP9, DPY19L1, DPY19L4, DPY30, DPYSL2, DPYSL3, DRAM1, DRAM2, DRC1, DRC12, DRC2, DRD1, DRD3,
DRG2, DSEL, DSN1, DSP, DSTYK, DTD1, DTL, DTWD1, DTWD2, DTX4, DUS2, DUS4L, DUSP1, DUSP11, DUSP12, DUSP18, DUSP23, DUSP4, DVL2, DYNC1I1, DYNC2H1, DYNC2I1, DYNLL1, DYNLL2, DYNLT2B,
DYRK3, DYSF, DZIP1L, E2F3, EAF2, EARS2, EBF2, ECE2, ECHDC2, ECI1, ECI2, ECSIT, EDAR, EDEM2, EDIL3, EDN1, EDN2, EEA1, EEF1A2, EEF1AKMT2, EEF2, EEF2K, EEIG2, EEPD1, EFCAB10,
EFHD1, EFHD2, EFNA4, EFNB1, EFNB2, EFR3A, EGFEM1P, EGR1, EGR2, EGR4, EHD1, EHD2, EHD3, EHD4, EI24, EID1, EID2, EID2B, EIF1AD, EIF1AX, EIF1B, EIF1B-AS1, EIF2AK1, EIF2B2, EIF2B4,
EIF2D, EIF2S1, EIF2S3, EIF3C, EIF3F, EIF3G, EIF3H, EIF4A3, EIF4B, EIF4E2, EIF4EBP3, EIF5A2, EIF5B, ELAPOR1, ELAPOR2, ELAVL4, ELF3, ELF5, ELK4, ELL, ELL2, ELL3, ELMO1, ELMO2, ELMO3,
ELMOD1, ELMOD2, ELN, ELOA2, ELOF1, ELOVL2, ELOVL7, ELP1, EMB, EMC3, EMC9, EME2, EMID1, EML1, EML3, EML5, EMP2, ENC1, ENDOD1, ENDOG, ENOSF1, ENOX1, ENPP4, ENTPD5, ENTPD7,
EOMES, EP300, EP400, EPB41L4A, EPB41L4A-AS1, EPB41L4A-DT, EPB41L4B, EPB41L5, EPC1, EPC2, EPDR1, EPHA1, EPHA3, EPHA4, EPHA6, EPHB1, EPHB3, EPHB4, EPHB6, EPHX4, EPM2A, EPN2, EPN3, EPOR, EPPIN,
EPPIN-WFDC6, EPRS1, EPS8, ERAP1, ERBB3, ERC2, ERCC4, ERCC5, ERCC6, ERI1, ERI2, ERICH6, ERLIN2, ERMN, ERMP1, ERN1, ERO1A, ERO1B, ERP27, ERP29, ERRFI1, ESAM, ESCO1, ESD, ESF1,
ESM1, ESPL1, ESPN, ESR1, ESRP1, ESRRA, ESS2, ESYT2, ETS2, ETV1, EVI5L, EXD1, EXD2, EXD3, EXOC5, EXOG, EXOSC1, EXOSC3, EXOSC6, EXOSC8, EXPH5, EXT2, EXTL3, EYA2, EYA4,
EZR, F13B, F2R, F5, FA2H, FAABTP, FAAH2, FABP5, FADS1, FAF2, FAHD2B, FAM110B, FAM114A2, FAM124A, FAM131C, FAM133B, FAM13B, FAM151B, FAM156A, FAM161B, FAM162A, FAM162B, FAM167A, FAM171A1, FAM171A2,
FAM171B, FAM181B, FAM184A, FAM193B, FAM199X, FAM201A, FAM225A, FAM225B, FAM3C, FAM43A, FAM47E-STBD1, FAM50B, FAM53B, FAM66A, FAM66B, FAM66C, FAM66D, FAM66E, FAM76A, FAM78B, FAM86B1, FAM86B2, FAM86C2P, FAM86DP, FAM86EP,
FAM8A1, FAN1, FANCA, FANCF, FANCG, FANCI, FANCL, FASN, FASTKD1, FASTKD5, FBLN1, FBXL13, FBXL17, FBXL19-AS1, FBXL7, FBXL8, FBXL9P, FBXO11, FBXO22, FBXO34, FBXO38, FBXO4, FBXO42, FBXO43, FBXO46,
FBXO47, FBXO6, FBXO7, FBXW5, FCHO2, FCHSD2, FCSK, FDX1, FDXACB1, FEM1A, FERMT2, FFAR1, FGD6, FGF1, FGF12, FGF13, FGF18, FGF7, FGF8, FGF9, FGFBP2, FGFBP3, FGFR1, FGFR4, FHIP2A,
FHOD3, FIBCD1, FIBP, FIGLA, FIGNL1, FIS1, FITM2, FKBP10, FKBP11, FKBP1A, FKBP1A-SDCBP2, FKBP3, FKBP7, FLNA, FLNB, FLOT2, FLRT2, FLRT3, FLT3, FLT3LG, FLVCR2, FMNL2, FMNL3, FMO4, FNDC5,
FNIP2, FNTB, FOSL1, FOSL2, FOXA1, FOXA2, FOXA3, FOXD1, FOXD2, FOXK1, FOXN2, FOXO1, FOXS1, FRA10AC1, FREM2, FRG1, FRG1BP, FRK, FRMD3, FRMD4B, FRMD5, FRMD6-AS1, FRMPD1, FRS3, FRY,
FSCB, FSCN1, FSD1L, FSIP2, FSTL4, FSTL5, FTCDNL1, FTO, FTSJ3, FUCA1, FUNDC1, FUT4, FUT9, FUZ, FXN, FXR1, FXR2, FXYD3, FXYD7, FYN, FYTTD1, FZD1, FZD2, FZD3, FZD4,
FZD5, FZD8, G2E3, G3BP1, GAA, GAB1, GAB2, GABARAP, GABPB2, GAD1, GADD45B, GADD45G, GADL1, GAL3ST4, GALK1, GALNS, GALNT10, GALNT12, GALNT13, GALNT14, GALNT16, GALNT18, GALNT3, GALNT4, GALNTL6,
GALT, GAMT, GAPVD1, GAREM1, GARIN2, GAS1, GAS2L1, GASK1B, GATA3, GATA6, GATAD1, GATAD2B, GATB, GATC, GATM, GBA1, GBA1LP, GBX1, GBX2, GCA, GCFC2, GCG, GCH1, GCHFR, GCLC,
GCLM, GDAP1L1, GDE1, GDF1, GDF15, GDF5, GDPD1, GDPD2, GDPD3, GDPD5, GEM, GEMIN4, GEMIN5, GEMIN7, GET4, GFI1B, GFM1, GFM2, GFRA1, GGA1, GGA2, GGACT, GGCX, GGNBP1, GGT7,
GH1, GH2, GHITM, GHR, GHRLOS, GIGYF2, GIN1, GINS4, GJA3, GJB4, GJC3, GK5, GLDN, GLG1, GLI1, GLIPR1L1, GLIPR1L2, GLO1, GLOD4, GLOD5, GLRA1, GLRA2, GLTP, GLTPD2, GLUD1,
GLUD2, GMCL1, GMDS, GMEB1, GMFB, GMIP, GMPS, GNA14, GNAI1, GNAS, GNAS-AS1, GNAT1, GNB1L, GNL2, GNPDA1, GNPDA2, GNPTAB, GOLGA1, GOLGA4, GOLPH3, GOLPH3L, GOLT1A, GOPC, GORASP2, GOSR1,
GOT2, GP2, GPAM, GPAT4, GPATCH2, GPATCH4, GPBAR1, GPBP1, GPC3, GPCPD1, GPD1, GPER1, GPHA2, GPKOW, GPN3, GPR101, GPR108, GPR139, GPR142, GPR156, GPR160, GPR176, GPR27, GPR3, GPR37,
GPR37L1, GPR39, GPR63, GPR68, GPRC5A, GPRC5B, GPRIN1, GPS2, GPSM2, GPX8, GRAMD1C, GRB2, GREB1L, GRIK4, GRIN2A, GRIN2C, GRIN3B, GRK2, GRK4, GRM1, GRN, GRPEL2, GRPR, GRWD1, GSAP,
GSC, GSE1, GSG1L, GSK3B, GSS, GSTA1, GSTA2, GSTA4, GSTCD, GSTM3, GSTZ1, GTF2H2, GTF2H2B, GTF2H2C, GTF2H2C_2, GTF2H5, GTF2IRD2, GTF2IRD2B, GTF3C3, GTPBP10, GTPBP4, GTPBP8, GTSE1, GUCY1A2, GUCY1B1,
GUCY1B2, GUCY2EP, GUK1, GULP1, GUSBP1, GUSBP2, GUSBP4, GUSBP5, GXYLT2, GYG1, GYS1, H1-10, H1-10-AS1, H1-3, H1-4, H19, H2AC13, H2AC15, H2AC21, H2AC25, H2AC4, H2AX, H2AZ1, H2AZ2, H2BC15,
H2BC26, H3-3A, H3-3B, H3C1, H3C2, H3C6, H3C8, H3P6, H4C1, H4C11, H4C12, H4C16, H4C3, H4C4, H4C5, H6PD, HABP4, HACD1, HACD3, HACL1, HACL2, HADHA, HADHB, HAO2, HAPLN1,
HAPLN2, HARBI1, HARS1, HAS2, HAS3, HAUS2, HAUS5, HAUS6, HAUS7, HAUS8, HAX1, HBEGF, HBQ1, HCAR1, HCFC1R1, HCG11, HCG25, HCG4, HCK, HCN1, HCN3, HDAC10, HDAC2, HDAC5, HDDC3,
HDGFL1, HEATR1, HEATR5A, HEATR6, HEBP2, HECTD1, HECTD2, HECTD3, HECW2, HELQ, HERC2P9, HERC5, HERC6, HERPUD2, HES3, HEXB, HEXIM2, HEY2, HEYL, HFE, HGSNAT, HHEX, HIBADH, HIBCH, HIC1,
HIF1A, HIF1AN, HIGD1C, HINT1, HINT2, HINT3, HIPK1, HIRIP3, HIVEP1, HIVEP2, HIVEP3, HLA-H, HLCS, HM13, HMCN1, HMG20A, HMGCLL1, HMGN3, HMGN4, HMGXB3, HMOX1, HMSD, HNF1A-AS1, HNRNPA1L2, HNRNPA2B1,
HNRNPAB, HNRNPH3, HNRNPK, HNRNPKP3, HNRNPLL, HNRNPU, HNRNPUL1, HOMER1, HOMER3, HOOK2, HOXA10, HOXA5, HOXB5, HOXC10, HPCA, HPCAL1, HPD, HPDL, HPS1, HPS3, HPS6, HS1BP3, HS3ST1, HS3ST3B1, HSBP1L1,
HSD17B11, HSD17B14, HSD17B6, HSD17B7P2, HSD3B7, HSDL1, HSDL2, HSF2, HSF2BP, HSPA2, HSPA4L, HSPA5, HSPH1, HTR1E, HTR3A, HTR7, HTR7P1, HTRA4, HTT-AS, HUNK, HUS1, HYCC1, HYCC2, HYKK, HYOU1,
IAH1, IARS1, IBA57, ICA1, ICAM1, ID2B, ID4, IDE, IDH1, IDH3G, IDUA, IER2, IER3, IER3IP1, IFI27L2, IFI35, IFI6, IFIH1, IFITM2, IFNAR1, IFNB1, IFNG, IFNL3, IFRD2, IFT22,
IFT38, IFT46, IFT52, IFT70A, IFT74, IFT81, IGBP1, IGF1, IGF2, IGFBP3, IGFBP5, IGFBPL1, IGHMBP2, IGSF11, IGSF9, IKBIP, IKBKE, IKZF3, IL10RA, IL12A, IL15RA, IL17D, IL17REL, IL18, IL19,
IL1R2, IL1RAP, IL1RAPL2, IL20, IL27, IL27RA, IL6, IL6R, IL6ST, IL7, IL9, ILDR1, ILF2, ILK, IMP4, IMPDH2, ING5, INGX, INHBE, INKA1, INKA2, INO80D, INO80E, INPP1, INPP4A,
INPP4B, INPP5B, INPP5E, INPP5F, INSIG2, INSL6, INSM1, INSM2, INSR, INSRR, INSYN2B, INTS1, INTS12, INTS2, INTS3, INTS7, INTS8, IPO11, IPO13, IPO9, IQCB1, IQCH, IQGAP2, IRAG1-AS1, IRAK1BP1,
IRAK2, IRAK4, IRF1, IRF5, IRF9, IRGM, IRGQ, IRX3, ISCU, ISG15, ISG20, ISG20L2, ISL1, ISM1, ISOC1, ISY1, ISY1-RAB43, ITFG2, ITGA1, ITGA10, ITGA3, ITGA6, ITGA8, ITGAV, ITGB3,
ITGB4, ITLN2, ITM2C, ITPK1, ITPR1, ITPRID2, IVNS1ABP, IZUMO4, JADE1, JADE2, JADE3, JAG1, JAGN1, JAK2, JMJD1C, JMY, JPX, JRK, JUN, JUP, KANK1, KAT2A, KAT2B, KAT5, KAT6B,
KATNA1, KAZALD1, KBTBD2, KBTBD4, KCNA2, KCNA7, KCNC1, KCND1, KCND2, KCNE1, KCNF1, KCNG3, KCNH1, KCNJ11, KCNJ6, KCNK13, KCNK5, KCNN2, KCNQ1, KCNQ1OT1, KCNS3, KCNT1, KCNV1, KCTD11, KCTD12,
KCTD15, KCTD16, KCTD17, KCTD18, KCTD3, KCTD6, KCTD8, KDELR1, KDM1A, KDM1B, KDM2B, KDM3B, KEL, KHDC1, KHDC4, KHDRBS3, KHK, KIAA0040, KIAA0232, KIAA0319L, KIAA0825, KIAA1191, KIAA1328, KIAA1671, KIF12,
KIF15, KIF16B, KIF18B, KIF1B, KIF20B, KIF21A, KIF21B, KIF22, KIF26A, KIF27, KIF5B, KIF9, KIFAP3, KIFBP, KIFC2, KIRREL1, KISS1R, KIT, KITLG, KIZ, KLC2, KLF8, KLHDC1, KLHDC2, KLHDC8B,
KLHDC9, KLHL12, KLHL18, KLHL22, KLHL23, KLHL24, KLHL27, KLHL3, KLHL35, KLHL7, KLHL9, KLK10, KLRG2, KMO, KMT2B, KMT2E, KPNA4, KPTN, KRI1, KRIT1, KRT20, KRT8, KRT82, KRT8P41, KRTAP1-1,
KRTAP12-2, KRTAP3-1, KRTAP5-5, KRTCAP2, KRTCAP3, KTI12, KYAT1, KYNU, L2HGDH, LACC1, LACTB, LACTB2, LAMB2, LAMC1, LAMC2, LAMC3, LAMP1, LAMTOR1, LAMTOR5, LANCL1, LANCL2, LAPTM4B, LATS2, LBX2, LCE1F,
LCE2B, LCN10, LCN8, LCOR, LDB1, LDHD, LDLRAD3, LEKR1, LEMD1, LENEP, LENG1, LENG9, LEO1, LETM2, LETMD1, LGI4, LGR6, LHB, LHFPL5, LHFPL7, LIF, LIG3, LIMD1, LIMK2, LIMS1,
LIN54, LIN7B, LINC00222, LINC00226, LINC00229, LINC00240, LINC00254, LINC00323, LINC00466, LINC00472, LINC00473, LINC00475, LINC00482, LINC00518, LINC00526, LINC02389, LINGO1, LIPG, LIPT2, LITAF, LIX1, LMBR1L, LMBRD1, LMCD1, LMNB1,
LMO1, LMOD3, LMTK2, LNX1, LOH12CR2, LOX, LOXHD1, LOXL1, LPAR1, LPAR3, LPCAT3, LPCAT4, LPGAT1, LPIN1, LPIN3, LRCH1, LRFN2, LRIF1, LRIG2, LRIG3, LRP10, LRP11, LRP4, LRRC10B, LRRC15,
LRRC20, LRRC3, LRRC37A3, LRRC41, LRRC49, LRRC4C, LRRC56, LRRC57, LRRC58, LRRC59, LRRC71, LRRC8A, LRRC8C, LRRC8C-DT, LRRFIP2, LRRK1, LRRK2, LRRN3, LRRTM3, LRRTM4, LRWD1, LSG1, LSM11, LSM4, LSS,
LTA4H, LTBP1, LTBP2, LTBR, LUC7L2, LUZP1, LUZP2, LXN, LYN, LYPD6, LYPD6B, LYPLAL1, LYRM2, LYRM7, LYSMD1, LYSMD3, LZIC, LZTR1, LZTS2, M6PR, MACC1, MACROH2A2, MADD, MAFA, MAFB,
MAGEA8, MAGEF1, MAGEL2, MALAT1, MALL, MAML2, MAML3, MAMLD1, MAN1A1, MAN1B1, MAN2A1, MAN2B2, MAN2C1, MANBA, MANSC1, MAP1LC3C, MAP2, MAP2K1, MAP2K4, MAP2K7, MAP3K1, MAP3K15, MAP3K20, MAP3K4, MAP3K5,
MAP3K6, MAP4K2, MAP4K5, MAP6D1, MAP7, MAPK1, MAPK14, MAPK1IP1L, MAPK3, MAPK8IP1, MAPK8IP3, MAPK9, MAPKBP1, MAPT, MARCHF3, MARCHF5, MARCHF7, MARCHF8, MARF1, MARS1, MARVELD2, MARVELD3, MAST1, MASTL, MAT1A,
MAT2A, MAT2B, MATK, MATN2, MATR3, MAU2, MAX, MB, MB21D2, MBD2, MBLAC2, MBNL3, MBOAT4, MBTPS2, MC3R, MC5R, MCF2L-AS1, MCFD2, MCIDAS, MCL1, MCM10, MCM3AP-AS1, MCM6, MCOLN2, MCOLN3,
MDC1, MDM2, MDN1, MDP1, ME1, MEAF6, MECOM, MECR, MED11, MED12L, MED13, MED13L, MED17, MED20, MED23, MED25, MED26, MED4, MED9, MEF2A, MEF2D, MEGF10, MEGF11, MEGF8, MEGF9,
MELTF, MELTF-AS1, MERTK, MESD, MESP1, MEST, MESTIT1, MET, METAP1, METTL21A, METTL2A, METTL2B, METTL3, METTL5, METTL9, MEX3B, MFAP3, MFAP3L, MFGE8, MFHAS1, MFSD11, MGA, MGAT2, MGAT5B, MGRN1,
MIB2, MICAL1, MICAL2, MICAL3, MICALL1, MICU2, MIEN1, MIF, MIF4GD, MILIP, MIMS1, MINDY2, MINDY3, MINPP1, MIPEP, MIR100HG, MIR1181, MIR1224, MIR1226, MIR1238, MIR124-3, MIR1243, MIR1245A, MIR1245B, MIR1247,
MIR1252, MIR126, MIR1281, MIR129-1, MIR130A, MIR1322, MIR1323, MIR138-1, MIR141, MIR145, MIR148B, MIR152, MIR153-1, MIR155, MIR155HG, MIR17, MIR17HG, MIR184, MIR188, MIR191, MIR1915, MIR193A, MIR197, MIR200C, MIR22,
MIR2276, MIR2277, MIR22HG, MIR23A, MIR2861, MIR29A, MIR301B, MIR3124, MIR3130-1, MIR3130-2, MIR3131, MIR3155A, MIR3155B, MIR3158-2, MIR3185, MIR3189, MIR3196, MIR3197, MIR31HG, MIR320B1, MIR323B, MIR330, MIR33B, MIR3610, MIR3613,
MIR3622A, MIR3622B, MIR3648-1, MIR3651, MIR3654, MIR3663, MIR375, MIR3913-1, MIR3913-2, MIR3925, MIR3936HG, MIR3939, MIR3960, MIR4253, MIR4262, MIR4291, MIR4323, MIR4439, MIR4442, MIR4488, MIR449B, MIR449C, MIR4500HG, MIR4505, MIR4515,
MIR4519, MIR4521, MIR4531, MIR4642, MIR4643, MIR4645, MIR4652, MIR4655, MIR4664, MIR4672, MIR4683, MIR4686, MIR4687, MIR4695, MIR4709, MIR4712, MIR4729, MIR4732, MIR4738, MIR4741, MIR4754, MIR4757, MIR4761, MIR4782, MIR4784,
MIR4785, MIR4787, MIR484, MIR520C, MIR567, MIR589, MIR601, MIR614, MIR615, MIR630, MIR636, MIR638, MIR663A, MIR708, MIR718, MIR759, MIR770, MIRLET7I, MIS18BP1, MIX23, MKKS, MKNK2, MKS1, MLEC, MLF1
